Organism: Aspergillus nidulans FGSC A4
Source: Gene Ontology annotations
Aspect: biological process
Evidence codes: IBA biological aspect of ancestor; IEA electronic annotation; IMP mutant phenotype

Genes annotated directly (4):
- ANIA_06007 (SKI complex RNA helicase subunit SKI2): involved in, IEA
- ANIA_05694 (protein cutB): acts upstream of or within, IMP PMID:22547684
- ANIA_10010 (decapping enzyme complex catalytic subunit DCP2): involved in, IEA
- ANIA_03669 (CCR4-NOT core subunit CAF40): involved in, IEA

Genes annotated directly: involved in, IBA (6):
ssdA, ANIA_04125, ANIA_09338, ANIA_09123, ANIA_09151, ANIA_00242

Further genes annotated to more specific terms (59):
ANIA_00282 ANIA_00505 ANIA_00646 ANIA_00653 ANIA_00767 ANIA_00874 ANIA_01178 ANIA_01340 ANIA_01521 ANIA_01944 ANIA_02080 ANIA_02153 ANIA_02252 ANIA_02751 ANIA_03014 ANIA_03657 ANIA_03739 ANIA_03812 ANIA_04530 ANIA_04585 ANIA_04617 ANIA_04631 ANIA_04965 ANIA_05001 ANIA_05154
ANIA_05898 ANIA_06111 ANIA_06142 ANIA_06244 ANIA_06495 ANIA_06507 ANIA_06587 ANIA_06695 ANIA_06893 ANIA_06902 ANIA_07298 ANIA_07474 ANIA_07492 ANIA_07554 ANIA_07628 ANIA_07665 ANIA_07714 ANIA_07746 ANIA_07748 ANIA_08845 ANIA_10164 ANIA_10228 ANIA_10406 ANIA_10719 ANIA_11052
ANIA_11250 ccr4 htz1 LSM4 pan2 pan3 rai1 rat1 vts1

GO term: mRNA catabolic process
The chemical reactions and pathways resulting in the breakdown of mRNA, messenger RNA, which is responsible for carrying the coded genetic 'message', transcribed from DNA, to sites of protein assembly at the ribosomes.
Identifier: GO:0006402
Synonyms: mRNA breakdown; mRNA catabolism; mRNA degradation
Parent terms: is a RNA catabolic process; is a negative regulation of gene expression; is a mRNA metabolic process
Child terms with annotated genes: nuclear-transcribed mRNA catabolic process (62); polyuridylation-dependent mRNA catabolic process (1)
